synapsis (GO:0007129)
Caenorhabditis elegans, WormEnrichr library GO Biological Process AutoRIF Predicted zscore

Set type: genes predicted for the term from their co-expression with genes already linked to it

Genes (200):
che-12, C03H5.6, cah-2, unc-7, cest-19, cab-1, syd-1, clh-2, ilcr-1, mapk-15, shl-1, ZK265.7, gpcp-1, T12A7.2, npr-3, sipa-1, unc-43, olrn-1, ida-1, ZC581.9, dgk-1, ncx-4, cpna-5, unc-80, Y73F8A.5,
ptp-1, lev-10, pde-3, H01G02.3, kin-1, prhg-1, trk-1, amt-3, marc-5, lgc-39, lin-14, K05F1.6, unc-16, tyra-3, lad-2, bug-1, plc-1, jac-1, jip-1, cdka-1, miz-1, unc-13, sul-2, daf-5, eat-4,
mgl-3, unc-36, cah-6, ZK287.1, dgk-5, mfsd-6, syg-1, Y54G2A.26, ptp-3, fmil-1, T28D6.4, H10E21.5, clip-1, gpa-7, npr-2, VM106R.1, ccb-1, W03G11.4, nrsn-1, egl-10, srsy-2, rimb-1, unc-14, ctbp-1, unc-1,
cmk-1, rhgf-1, kcnl-1, sad-1, unc-70, camt-1, ptl-1, unc-103, ckk-1, dop-5, pdfr-1, gfrl-1, twk-2, pghm-1, W05H12.1, inx-1, cha-1, dmsr-8, pde-4, tag-180, pll-1, gbb-1, F19C6.3, K09F5.6, nca-2,
sma-9, hif-1, F10E7.9, sol-1, jph-1, lin-59, nlr-1, acy-1, dyn-1, rpm-1, rbf-1, ckr-2, npr-7, egl-8, zag-1, pitp-1, lge-1, rgs-6, gar-2, slo-1, nssp-70, glc-3, nep-26, F32B5.7, unc-58,
unc-10, arcp-1, egl-2, seb-3, cfi-1, unc-18, mpz-1, tom-1, cla-1, kvs-3, tba-5, frm-3, dgk-3, hda-4, rpy-1, unc-44, tbc-16, F28E10.1, tbc-8, F21D12.3, snt-4, abts-3, Y64G10A.7, unc-53, twk-39,
gbb-2, che-3, Y43F8C.3, B0198.3, frm-8, pde-1, bam-2, jnk-1, unc-41, nrx-1, exp-2, glb-25, M03C11.1, F54G2.1, lgc-46, trp-2, plx-2, arrd-6, unc-2, DH11.5, T28D6.5, dop-2, nep-11, M02E1.1, egl-19,
rga-6, unc-104, aex-3, ubc-17, glr-5, qui-1, rab-3, twk-17, cal-4, zfh-2, unc-9, F54E4.3, nhr-1, nep-21, unc-31, unc-77, unc-73, tpa-1, unc-79, acy-2, madd-4, max-1, lgc-56, C29H12.6, mig-39
